# PRKAB1 (protein kinase AMP-activated non-catalytic subunit beta 1)

Organism: Homo sapiens
Source: KEA3, PhosphoSitePlus 2021 library
Content: substrates from PhosphoSitePlus

Substrates (5):
SRSF1, NEDD4L, STIM1, SKP2, POU2F1
